Phenotype: auxotrophy (sphingoid)
Species: Saccharomyces cerevisiae S288C
Database: Saccharomyces Genome Database phenotype annotations
Parent terms: is a auxotrophy

Genes whose perturbation gives this phenotype (2):
- LCB1 (serine C-palmitoyltransferase LCB1): reduction of function, classical genetics, long chain base auxotrophy results in increased density; auxotrophic requirement satisified by the a PMID:1556075
- LCB2 (serine C-palmitoyltransferase LCB2): reduction of function, classical genetics, long chain base auxotrophy results in increased density; auxotrophic requirement satisified by the a PMID:1556075
